Organism: Homo sapiens
Source: Enrichr library ARCHS4 TFs Coexp
Set type: genes whose expression correlates most with the named gene across public RNA-seq samples
Resource: http://amp.pharm.mssm.edu/archs4

Genes (299):
SF3B3 SP3 CSDE1 PANK3 HNRNPUL1 BLTP2 TET2 ATXN7L3 DHX37 JRK SSRP1 XPOT U2AF2 NUP205 MTCL2 TOMM20 ZNF217 ZNF784 TRRAP RNF169 CLASP1 CNOT1 SREBF2 SLC7A1 ZNF367
DIP2B LARP1 NEURL4 CREBZF ZNF146 ICE1 SRSF2 RLIM SMC4 MTMR4 UBP1 KIDINS220 ADIPOR2 NUP153 NSD1 ZNF416 TUBGCP3 ZBTB12 PIP5K1A RP5-1147A1.1 DHX30 UBQLN4 SPEN RRP1B ZNF664
STRN CAD TOPBP1 PRKDC MPHOSPH9 CCDC85C TRAPPC10 LRPPRC SHTN1 HUWE1 IGSF3 UCK2 TOP2B GTF3C4 AC007899.3 NEMP1 RP11-686G8.1 FAM168A CHD4 UBQLN1 SMARCD1 ATXN1L TMPO RAI1 SEPTIN8
UHMK1 OTUD7B CLTC HSFX2 MTPN MTCO1P28 TANC2 AMER1 XPO5 AGAP1 NSD3 RAD23B MINDY2 PAQR4 MED13 MGAT5 RBM12B HS2ST1 ABCA3 ZNF782 EIF3B PDXK ZBTB24 NUP210 RP11-598P20.3
PLXNA2 UBAP2L SLAIN1 CHML MKI67 TNPO2 URB1 DICER1 MCMBP GMPS EIF4B RP11-568K15.1 GCN1 RP11-262H14.5 KPNB1 IPO7 TP53BP2 FOXK2 KAZN STARD7 HNRNPL WNK1 UBTF ATG16L1 KDM5C
HTT DCAF7 CELSR3 KHDC4 MYBBP1A C5orf22 SERBP1 AP2B1 CAPRIN1 SF3B2 UBA2 ADAR EHMT2 EPRS1 PRPF19 ZFP91 ENPP4 MAT2A DIDO1 LRRC58 PTPN11 CBX6 SMG5 SPIN1 FAM20B
URB2 CAMSAP2 SACS AMER3 NUFIP2 EEF1G MTA2 GSK3B PTBP1 HEATR1 ZNF516 KCTD15 NOL4L CCT3 GLCE GPRIN1 DDX17 TAOK2 PIP4K2B DDX21 DYNC1H1 UBR5 POM121 SLC25A24 PPP4R3A
GTF2I PPM1A CERS2 KLHL11 SRSF1 QSOX2 SGSM1 SFPQ SLC25A43 EXOC8 XPO1 ANKRD52 ACACA NOP9 MPRIP NUCKS1 KDM3B EIF4A1P11 PPP1R15B AARS1 RANBP2 CAND1 EIF4G1 GANAB IPO5
SYNCRIP GTF3C1 ARF3 MCM3AP SNRNP200 HCFC1 LINC02693 KHSRP CKAP5 GNB1 CHD3 LSM14B MED13L ARPP19 LOC440461 CHD9 NSUN2 YWHAG DHX9 MAZ PDS5A SRCAP PURB FAM86MP CANX
SMARCD2 AKT1 DDX3X NONO INCENP MTOR SELENOI CPSF7 C5orf24 ACLY HDGF MCM2 FUS PRPF8 NCOA5 BCL2L2 RCC2 UBE3A ANAPC1 BAZ1B KDM4A RBL1 CHD8 UBR4 DDX42
UBE4A TRIM28 RBM12 ILF3 CEP170 USP22 DIP2C KDM1A EIF4G2 EPM2AIP1 NR2C2 SNTB2 SCRIB NSD2 PRRC2B NACC1 LMNB2 PRRC2A MECP2 POLR1A ZNF572 SLC38A1 PDCD11 HNRNPU WDR82
BRD2 SETDB1 RP11-73M18.2 POLG EEF2 SEC16A PHF10 TNPO1 E2F3 ANKRD50 SENP3 DDB1 FAM168B TASOR2 UBE3C GSE1 SPTAN1 AGPAT5 TRIO PYGO2 LMNB1 UBE2Z ZC3H7B APH1A

Set: POGK human tf ARCHS4 coexpression
